nuclear exosome (RNase complex) (GO:0000176)
Caenorhabditis elegans, WormEnrichr library GO Cellular Component 2018

Set type: genes annotated to a Gene Ontology cellular component

Genes (11):
crn-5, dis-3, exos-1, exos-2, exos-3, exos-4.1, exos-4.2, exos-7, exos-8, exos-9, F29A7.6
